Organism: Escherichia coli K-12 MG1655
Source: iModulonDB, dataset precise815
Method: independent component analysis of an RNA expression compendium
Expression variance explained: 0.31%

Member genes:
- ynfQ (b4724): Qin prophage; protein YnfQ

iModulon: SG_ynfQ iModulon
Category: Prophage
